Structure: des2 neuron
Species: Drosophila melanogaster
Database: Alliance of Genome Resources curated wild-type expression
Description: A neuron innervating the dorsal Kolbchen of the embryonic/larval prothorax (Dambly-Chaudiere and Ghysen, 1986). There are two such neurons innervating each dorsal Kolbchen.
Identifier: FBbt:00002006
Parent terms: is a larval intersegmental nerve sensory neuron; is a eo neuron; is a larval external sense organ sensory neuron

Genes expressed here (2):
- ct (cut): (embryonic stage 11, immunohistochemistry) PMID:1977661; (embryonic stage 10, immunohistochemistry) PMID:1977661
- Root (Rootletin): (late embryonic stage, immunohistochemistry) PMID:26483560
